# protein kinase binding

Organism: Candida dubliniensis CD36
Source: Gene Ontology annotations
Aspect: molecular function
Evidence codes: IEA electronic annotation

Binding to a protein kinase, any enzyme that catalyzes the transfer of a phosphate group, usually from ATP, to a protein substrate.

Genes annotated directly: enables, IEA (8):
- CD36_64320 (uncharacterized protein)
- PCL7 (Pcl7p)
- CD36_82730 (uncharacterized protein)
- PCL1 (Pcl1p)
- PCL2 (cyclin)
- CDC37 (Cdc37p)
- CLG1 (Clg1p)
- PCL5 (Pcl5p)

Identifier: GO:0019901
Parent terms: is a kinase binding
